volume-sensitive anion channel activity (GO:0005225)
Danio rerio, FishEnrichr library GO Molecular Function 2018

Set type: genes annotated to a Gene Ontology molecular function

Genes (14):
lrrc8da, lrrc8c, ttyh3a, lrrc8ab, lrrc8aa, ttyh2l, ttyh1, ttyh3b, pidd1, lrrc18a, lrrk2, ttyh2, lrrc8db, si:zfos-323e3
